# AT5G07310 binding targets (part 2 of 2)

Organism: Arabidopsis thaliana
Source: Plant Cistrome DAP-seq (O'Malley et al. 2016)
Assay: DAP-seq on PCR-amplified, unmethylated leaf genomic DNA
Peaks: 9647
Target rule: peak summit from 1,000 bp upstream to 200 bp downstream of the gene start

Genes with a peak near their start, continued:
AT1G01930, EXPA18, AT5G14440, AT3G58760, DJ1C, MGT5, AT2G32600, RABA2D, PAP23, RALFL22, AT2G03110, ERF3, AT2G43540, RHD4, TIL1, CCS, PK1, AT4G01240, AT1G14430, LARP6a, ALPHA-VPE, ATRER1C1, MKK7, AT3G50910, LBD22,
EXO70B2, AT5G14450, MYB25, HIT3, AT3G44950, ABCG12, GATL2, AT3G08960, HEN2, CLE17, AT3G51560, AT3G18310, AT1G20110, AT5G47660, WRKY35, BAM7, NRPA1, AT3G28958, EMB2769, AT3G25805, AT5G09655, AT1G01810, IRX14-L, AT1G33415, AT2G29430,
AT4G15885, STT3A, AT1G19680, AT3G54363, At17.1, AT4G28310, AT5G59960, AT1G18830, AT3G12345, AT1G12030, CYP76C1, MSL4, AT1G19880, AT4G39240, VIT1, BHLH92, AT1G78730, MAPKKK18, AT3G17890, AT5G24593, AT2G37020, AT4G11410, AT1G55030, AT3G54366, TLP7,
AT4G14385, AtCaN2, AT1G63420, TOM1, AT5G14700, AT2G33010, SIGF, AT1G53330, AT1G08530, ORC6, AT3G32940, AT1G44224, AT1G80720, UBC20, AT1G11930, SKIP3, UNE18, AT5G40530, AT1G17640, AT1G51550, SHH2, AT1G51530, FZR3, NEK3, AT5G65340,
CDKC2, AT4G15810, GAF1, AT4G06490, AT5G05550, HBP5, ILP1, AT4G01990, IQD5, CKS, ATH9, AT3G47980, AT2G01480, ARI8, AT3G52480, SIR, MCCB, AT5G43590, AT4G28990, GH3.1, AT5G04885, AT3G01331, PSB27, CYP83B1, HS1,
AT3G55485, OTC, AT2G40430, PI-4KBETA2, PLDGAMMA1, AT3G14740, SULA, AT4G02725, PAG1, AT5G56369, AT4G22350, AT1G02620, AT1G50270, AT5G55580, AT2G34970, NAC015, AT1G52750, PSAD-2, AT5G64640, COL5, AT1G53290, AT3G44830, AT5G18525, SKIP6, AT4G34265,
AT2G40450, AT1G23390, AT1G78990, AT1G15900, SK21, UMAMIT43-psi, ALDH10A9, LARP6c, AT3G45443, ABCB21, AT3G20820, AT1G15170, AT2G43460, AT3G23460, AT5G58480, AT5G26840, AT4G05170, AT1G14345, AT2G28990, GDPD5, ATPUP13, PRORP2, ACI1, MEE8, AT5G55060,
AT2G40760, AT5G65445, IMPL1, AT1G72500, AT5G24000, ARAD1, ESE1, AT2G33006, AT1G64820, AT1G30130, AT4G39560, NPX1, AT5G10710, TLP2, AT2G33180, UCC3, XXT3, MGT4, AT1G25360, AT1G06002, AT5G59970, TSK, CCD7, DCAF1, AT4G30630,
MIR777, AT5G21020, TAS2, AT1G12170, AT1G51520, WRKY47, NTRB, AT5G55135, ABR1, TIM17-1, AT2G23110, PAKRP1, AAT, AT4G32785, ENODL17, BXL1, emb1967, DGR2, AT5G59480, AT3G04960, SIB1, AT1G11630, SDH2-2, AT5G18320, AT2G41178,
AT3G12880, AT3G17152, AT3G01319, AT1G30890, AT2G28600, AT5G63620, AT1G19470, RPH1, LSMT-L, CMT2, AT4G02200, WRKY7, AT1G77370, AT5G49430, PAPS3, AGL93, ROPGEF1, AT4G19500, AT4G08593, AT4G03100, PUM13, CID13, NHL25, EXO70F1, AT5G27370,
DEG9, AT2G18410, AT3G02645, WRKY27, AT4G09649, AT3G09162, TLP8, BGLU46, AT3G61180, AT1G15165, AT2G41640, ASA1, AT4G16500, MAP70-2, AT1G25275, AT5G55670, MOP10, AT1G32520, AT1G06840, AT1G21770, AT4G13710, PRA1.H, ACYB-2, AT1G74050, AT4G28230,
AT3G48237, AT1G11380, AT2G17670, UBC37, TBP1, AT5G46730, AT4G14805, BIO2, AT5G55100, PEX11C, AT2G17350, AT3G41768, CLT1, AGO1, STR16, AT2G17030, AT2G06667, AT4G08630, NRPD2B, BRCA2(IV), AT1G55890, AT1G03687, RIN4, AT3G21610, PAD1,
AT3G51190, PLMT, PUP10, AT5G01880, EXL2, AT1G34010, SQE3, AT5G45973, AT4G20690, AT4G24880, AT3G03980, AT2G44925, AT3G47650, AT4G37130, RAPTOR1, AT5G17560, AT5G04160, PFK5, AT5G25400, ARP4, AT4G27340, AT5G41940, NUDT22, AT2G21290, AT3G52610,
SIRANBP, NUDX19, AT3G51110, AT5G41980, AT1G60380, MSH4, AT3G41761, AGP15, TRM24, AT3G06160, AT1G55000, SYN1, AT1G08340, AT1G76720, AT5G04170, MBD8, AT1G52220, AT2G34930, AT5G49500, AT5G53895, AT4G14810, MAB1, NHL8, MBF1A, AT5G47690,
RAD23B, AT3G14760, AT5G44330, AT1G10530, AT1G78400, CIPK4, AGT2, AT1G08845, RRF, AT4G01865, mtLPD1, AT2G15440, NAR1, AT1G28390, HB26, AT4G31010, AT1G80230, AT4G40065, AT1G77480, AT4G11655, AT4G27510, AT2G20210, AT5G51900, ERL1, AT2G42670,
AT1G79870, AT2G36200, AT2G24320, ATG10, AT4G18860, AT1G77540, AT4G08310, AT4G14270, AT3G47020, CYP86A7, AT4G13630, ERF14, AT3G51990, MURE, AT2G14878, AT4G39986, AT5G57785, GGPS6, MVD1, GSA2, AT3G54470, NAC004, XND1, AT1G63810, AT4G26542,
AT3G51450, AT1G10000, AT1G53640, AT1G75335, AT4G23930, AT5G57510, AT4G12220, AT5G01950, DEG2, AT5G50890, AT5G07650, AT4G19390, AT2G23390, AT3G01720, AT1G02210, PFC1, AT1G34315, MUR3, MLO13, AT5G53820, AT5G10060, AT1G62160, AT4G26310, PTR1, AT2G39640,
AT3G61010, AT1G76840, AT4G15030, AT5G01910, GMII, BETA-OHASE 1, AT1G30800, AT2G20920, AT3G09585, AT3G26700, AT2G45315, AT4G14000, TH1, AT1G50603, PP2-B1, AT3G12870, AT1G07270, AT5G12010, HVA22K, AZG1, AT5G30495, AT1G27150, ABCB2, AT4G13550, AT3G05937,
MEE31, AT1G01940, AT1G11660, AT4G39753, ADR1-L2, AT3G06470, AT4G26870, HSFA1E, AT3G07530, AT3G49645, AT1G12130, PLL1, AT4G38040, HAP6, AT5G06043, AT5G19680, APG10, AT3G61980, INDH, AT3G43432, AT2G18980, AT5G65440, AT5G11310, ASG3, AT4G29415,
ABCB12, AT1G49500, AT1G71070, AT4G29410, AT5G60964, PDE320, CIL, AT5G18340, MLO12, CGL1, AT1G14470, AT3G02590, EDA12, AT5G26330, AT5G61865, AT1G07476, AT2G45590, AT5G52950, AT4G16510, AT1G20420, AT5G55855, AT5G39080, AT5G19050, AT4G14190, ELF7,
AT1G08210, AT3G32896, AT3G08790, AT5G25070, AT3G11810, BGAL14, AT2G30000, AT4G29030, AT4G04790, EXP3, AT3G49330, ABCG32, AT3G47341, AT4G27654, AT3G27330, AT1G02710, AT2G29590, AT2G02061, IQD27, AT1G62978, AT5G06210, DAR4, LSU1, SEC15B, AT4G17453,
AT3G53430, AT2G27720, AT5G25600, AT5G40190, ARPC3, AT1G51580, EMB2421, AT4G34540, AT5G44450, SDN2, AT3G58440, AGP18, AT3G17720, XTH13, AT2G47250, AT2G16365, AT4G11870, AT4G30150, HLS1, AT3G16990, PP2CG1, MYB120, VND1, AT2G36130, TET15,
AT2G41120, AT5G16420, AT3G15055, AT4G37280, AT3G54625, TIM, TERT, SUVR4, AT4G39672, AT2G44770, c-NAD-MDH1, AT5G50460, AT1G21610, BON3, AT5G05710, NCED4, AT1G09483, CBSX4, AT2G48075, AT5G55350, AT3G03230, AT5G07090, PARC6, AT5G22190, AT4G23840,
MDAR1, UMAMIT1, ICK6, AT5G66540, ABCG8, AT2G41910, AT3G62950, AT5G03930, PSKR2, AT5G55508, AT4G19220, GAUT3, AT5G20790, AT5G66440, AT1G01920, STRS2, AT1G79020, AT1G18270, AT5G48710, AT5G58980, AT4G31060, ENODL19, AT3G56830, AT3G61660, MIR404,
AT1G14810, AT3G13662, PYL7, AT1G50380, AT2G17360, PDC2, AT3G01620, AT5G01870, BEH4, AT1G66130, AT2G43137, AT4G02405, PDLP7, AT5G41760, ANTR2, XDH2, AT5G20430, AT2G17033, AT3G54630, AT1G06925, ARL1, BET10, PIP1A, CTF18, AT5G13350,
PABN1, AT5G38360, UGT85A7, AT5G45700, AT5G16810, LRX3, PTP1, AT3G32180, AT2G03250, AT1G66820, BBX10, AT3G24510, AT4G36520, AT5G24155, AT5G03090, AT2G39690, SAMBA, ABCI7, AT3G27340, AT4G35380, AT5G63000, AT4G16040, AT5G17670, AT5G62065, CLH1,
AT3G08630, AT2G37980, AT1G73550, VHA-A3, POLGAMMA1, AT1G48750, PSAH2, AT4G00305, AT2G47115, AT3G14670, AT1G79260, AT4G33865, AT3G20460, PGL34, AT5G26717, AT3G15200, AT4G39050, SYP42, AT3G11470, AT4G20760, ORP1A, AT2G44140, AT1G36150, CIPK18, AT5G54300,
AGP23, UPL1, AT1G54700, DFB, AT3G61930, AT5G03944, AT5G06280, AT2G04235, SK6, Phox4, AT5G59170, HKL1, AT5G58610, AT4G12230, AT2G01010, AT2G45860, AT2G16200, DEP, AT2G01020, UBP17, MYB119, Fes1C, AT4G38120, ICK3, AT4G39570,
AT5G55220, PMSR4, AT3G09735, ERF9, AT4G39404, AT2G46494, AMT1;1, AT4G31420, AT4G19940, PHOT2, AT5G47090, LBD27, OLEO1, PBC2, PFI, GIP1, AT3G06962, DEG15, AT3G26630, AMT1;4, PHOS32, AT1G69480, AT2G27570, AT5G43420, AT4G11930,
AT1G64190, TRN1, AT2G02370, MTO2, AT4G20770, AT5G58210, AT2G35410, AT3G22980, AT3G08030, AT1G18680, AT3G59640, AT4G11790, AT1G20720, AT3G13845, SQE2, AT3G07620, CCT1, EMB93, AT5G42110, ZAT7, ORG1, MPK10, PREP2, AT3G25580, MGP3,
CAND1, AT3G19440, AT2G24945, OLEO2, RIN1, AT1G51650, PAD3, AT1G11220, AT3G12470, CYP71B36, MED6, AT1G20910, AT2G39280, AT5G55460, AT1G15385, AT1G14780, AT1G23037, AT1G19230, AT4G28380, EIF2, AT1G72170, AT3G09550, TPK2, AT3G06210, AT3G06545,
PRMT6, AT2G34100, AT1G53780, ATGRIP, MEF29, SNF7.2, PPa6, AT3G27400, AT2G47410, AT1G65240, AT5G62080, AT4G24175, AT1G77280, AT5G17630, AT-P4H-1, AT2G48130, TOPII, AAE5, PP2-B10, UNE10, AT2G31090, HP6, MSL6, AT1G04778, AT1G24310,
EMB2795, AT3G15040, AT3G58610, MS5, WIN1, ATE1, COX17, AT1G72110, AT4G21820, AP1, AT1G01453, AT1G55205, AT3G01329, AT3G04732, AT2G43770, AT1G24350, SAUR21, AT1G69460, AT3G57220, AT3G50895, AT4G35320, AT4G16915, AT5G04420, AT3G44140, FLA20,
AT4G26410, AT5G19900, PRF3, ZFP5, AT3G46080, UDG4, AT3G22070, SPR1, OFP10, AT3G60966, AT3G50370, AT5G02090, AT3G02080, AT1G02550, iPGAM2, TIP2, AT3G09570, Tic20-I, SPL2, AT5G41580, EULS3, MCM4, PYL6, AT4G09810, AT1G12800,
UGT76E1, GRF8, AT1G47900, AT1G33110, AT1G76880, AT5G54870, SLG1, AT3G56020, AT1G06960, AT2G35040, AT2G48090, AT5G56520, CCR1, AT1G67470, UMAMIT7, AT5G24690, HRD, AT3G14480, AT5G55600, AT3G19895, AT2G38610, AT5G19300, AT1G03150, XCT, AT5G49665,
CIPK15, CYSB, AT4G39590, AT1G06900, HCA2, AT1G05380, LPPbeta, RPL3B, AT5G44760, AT4G38030, SP1L4, AT2G01920, ATCES1, HTB11, PPa3, AT1G51570, ROD1, AGL30, AT1G06380, GIK, AT4G32510, AT2G30985, AT1G52790, AT2G17210, AT4G35510,
DAU2, AT5G60820, AT1G10770, AT5G49840, AT5G14690, AT4G13590, GLT1, AT4G35725, NHX5, ATCHX8, AT3G58980, DEL1, AT1G48950, AT4G36580, AT1G54930, NAC077, AT2G06000, AT5G22140, AT5G15880, COL3, MRPL11, COR15A, AT5G27410, AT1G64140, AT2G36670,
AT1G02405, MYB101, AT5G07950, AT3G51980, AT3G26580, AT3G01705, AT1G25300, AT4G14100, AT1G35461, AT1G79660, AT1G63240, NEF1, AT2G11200, PEX5, AT2G25130, AT1G71730, AT3G52390, emb2458, AT2G24395, GCL1, RLP34, AT1G71865, AT3G09430, AT5G18180, AT2G43140,
AT1G48570, AT3G61420, AT1G72760, PUM20, AT-HSFA5, 2-Cys Prx B, AT1G15810, AT5G23920, AT5G10700, AT5G55610, AT2G25760, AT2G41410, MIR864, RPE, AT5G65120, AT3G59890, TIP3;1, AT1G19650, AT3G61560, AT59, AT5G05450, AT1G10330, AT4G21310, HUB1, PNC1,
AT5G03345, PAP22, AT1G16445, AT5G03590, PAD2, emb2734, AT5G51110, GTE8, MYB1, AT1G44125, AT1G24610, POP1, AT1G07820, AT2G35765, RPT6A, AT3G15290, AT3G51930, WUS, AT5G59080, AT4G01328, AT1G47497, AT5G26830, HTB2, MAA3, AT1G36980,
AT4G10740, DIN11, NET3A, AT1G58150, PME3, MBD11, AT4G30097, CRF1, AT4G15650, AT5G17070, AT1G75000, BIM2, ZIP12, TIP, AT5G22870, NUDT7, AT4G17245, AT3G45050, AT4G34690, DEG14, NAKR3, ATE2F2, ARFD1A, AT3G08750, AT1G64618,
AT2G21680, AT3G45040, ELO3, AT1G34150, AT1G69000, AT1G20310, AT3G04650, AT5G06180, mSFC1, CINV1, AT4G01410, NIC2, AT1G21350, AT1G07500, AT1G66620, AT1G72855, AT2G40765, SKOR, AT4G28005, AT4G36550, ACD11, PRA1.F4, EXO84B, AT3G04490, AT4G39700,
CYP38, AT5G16235, AT4G22592, CIPK7, AT4G14390, AT1G33350, AT4G23520, bHLH39, TAS1C, PFK6, CYCA3;2, UBP7, AT5G57890, AT1G68200, AT1G27090, MBD7, AT3G52790, AT1G03022, PYRB, PPD6, EXT12, SKIP4, AT4G14226, UGLYAH, AT3G18362,
MCM5, AT5G05985, ATSMC2, AT4G00585, sks16, WOX14, KRP2, AT1G14225, AT2G44130, AT1G72790, XRCC3, AT5G60548, AT1G19490, ACBP3, AT4G25580, AT4G14260, AT2G26160, AT2G28460, CPL3, AT4G38560, AT4G24100, AT1G68500, AT2G39020, CHR40, ELF9,
AT2G01720, AT4G38225, NAP7, DGS1, AT1G11540, GTR2, DGL, PLDP2, ROF1, AT3G28810, AT2G19010, AT4G15890, AT3G19950, EXO70G2, UCP3, AT1G04590, AT5G04000, AT3G47380, AT3G05250, AT1G70150, AT2G04230, AT2G44630, DOF4.7, LEJ2, AT2G20250,
AT4G33355, AT1G04290, AT3G01630, AT1G30757, AT1G23750, NRPB7, AT1G26100, RAD51C, CLPB3, CAX2, ATL63, AT2G20060, MEE51, PTAC3, AT5G52960, AT1G16310, AT4G33467, AT5G20660, AT3G15111, AT4G33230, AT3G15830, AT5G46390, AT5G02815, AT4G38215, PIRL2,
AT3G03130, AT2G27480, LPA1, AT3G14075, AT3G25060, AT3G60180, AT3G13800, AT1G09010, AT3G51010, AT5G50290, AT2G23321, AMT1;5, AT4G26600, AT3G49200, AT3G04525, AT3G63020, AT1G03910, AT3G49080, AT1G71020, AT2G08986, AT1G64142, AT5G24130, PHT3;3, FEZ, AT1G13820,
AT2G46900, AT1G73875, AT4G08867, AT3G63400, HOS15, BETA-UP, AT4G23540, AT3G30235, AT1G34020, AT4G31875, AT1G78760, AT3G11250, ATXR2, AT1G04390, AT1G65080, AT5G34869, AT5G67220, DER2.1, SPPL3, AT2G21385, AT4G19400, AT5G59940, AT3G52860, AT1G51370, AT3G01472,
AT5G06110, AT5G56325, CNGC18, AT3G53690, AT3G48760, GLDH, AT3G26720, AT5G16070, AT3G23600, AT3G59630, ERF71, AT3G16300, AT4G02465, AT5G43245, AT5G40645, NTRA, TEL2, CYP709B2, ERS2, AT3G16780, AT5G01780, AT3G48620, SLP2, AT5G05330, AT3G61680,
AT2G30220, AT3G53600, AT4G20006, AT5G02860, AT1G13380, mtACP3, ROPGEF12, LCBK2, ET2, PAB7, AT3G62710, STV1, XT1, AT4G27875, AT2G46493, AT4G01040, BPG2, AT3G18215, EYE, CRR4, RAB1C, DI21, OTP85, AT4G17483, MKK5,
SUS2, AT5G27980, AT3G11760, AT2G40820, AT3G42660, AT3G03150, AT3G10526, VIP3, AT3G02420, EMB3101, PS2, RPL27AB, AT4G07932, U6-26, CHI, WRKY58, AT1G29950, AT2G30310, AT1G09580, AT5G22700, AT4G17760, TBL45, COAD, AT5G05480, TBL37,
MEE32, AT1G12590, AT3G02930, ECR1, AT3G06970, AAP3, AT1G01870, AT4G25386, AT2G23100, AT5G55505, CSD2, NACA3, AT1G23590, AT5G49690, UMAMIT44, AT-HF, CBL3, AT4G22240, AT5G15500, AT4G35910, AT3G09060, AT4G31070, AT1G05675, AT5G63380, AT5G04970,
AT5G11980, AT3G28330, ASN1, FBA4, HTR11, PK3, MSH7, MSRA5, PAB6, AT1G77122, PP2A-2, AT2G02570, AT2G10608, AT2G17280, AT5G17040, CSLB01, DELTA-OAT, ZF14, AT3G50790, AT3G25715, FTSH11, NRAMP3, AT2G13950, PRA1.B1, AT5G24500,
HIT1, AT2G25800, PME2, AT2G16019, AGC1.7, AT3G23940, AT3G63380, ENODL2, FLA13, AT4G31810, OEP6, GRIK2, PRMT10, U11/U12-31K, MAPKKK15, AT5G02570, NRAMP1, AT5G22620, MPK17, AT2G34990, AT1G15125, AT3G47530, AIG2, AT3G09630, XPB1,
AT4G09587, AT2G38100, AT5G10695, BON2, AT3G47670, AT4G36750, OVA9, AT1G32530, AT1G64500, AT5G11850, MAPR2, PSAD-1, AT1G36745, AT1G02370, AT2G47530, AT4G14230, emb1473, AT5G67430, AT5G44300, AT2G05812, ENGase85B, AT1G24140, SK13, AT2G23540, AT3G07522,
AT4G27530, AT2G46290, GRX4, AT2G04790, AT3G02740, AT4G34750, PGSIP6, ASA2, SUC9, AT4G31441, AT5G27390, FHIT, NF-YA6, AT1G25530, AT5G07225, AT5G51440, PGP1, AT4G01575, AT5G48530, mMDH1, AT5G06570, GS1, AT3G03180, AT3G01313, AT1G02540,
AT3G49100, AT5G33393, CLPP6, AT2G42020, AT3G46070, AT2G41160, AT4G21780, AT5G04910, AT3G56200, AT1G78910, MTM2, GIF3, AT3G15260, FRL2, AT5G11620, AT1G50910, AT4G36808, AT3G61545, SYNC3, AT1G02410, CPK16, AT1G68140, AT2G13440, DBR1, AT1G35365,
AT5G39240, NAGS2, AT2G37240, AT2G33255, AT1G33290, AT5G03560, AT4G02040, AT5G25330, SELT, TRN2, AT1G71530, AT3G13280, MGP2, AT5G35930, NAS1, AT1G66780, AT2G36950, AT3G24190, UTR1, AT4G38810, EXO70H6, MYB64, PDF1A, ATS1, BGLU19,
AT5G63550, HDT4, AT5G38680, ATGSTF13, AT1G23280, TRX-M4, AFH14, AT1G51645, TET12, AT2G41810, AT3G60410, ATMAP4K ALPHA1, AT1G11572, RS2Z32, AT3G55720, HB-7, AT1G16740, AT3G06770, AT2G39670, AT1G75260, AT5G24450, GPAT6, AT3G08880, AT2G35450, AT1G15530,
AT3G53140, AT1G01180, FUS6, AT3G60972, AT3G58020, AT3G51660, AT2G45460, AT3G07440, DYW1, ACA4, AT3G28950, MIR166c, BT1, AT4G18810, PNM1, TCH3, AT5G61660, AT1G23950, AT4G29250, AT1G29951, AT3G58470, AT1G48580, AT4G26990, MRH2, AT3G57310,
AT2G33847, AT5G56050, AT4G01570, RLF, AT1G26660, AT1G07310, CDC48C, AT5G67411, AT5G55040, RPS10, AT3G48240, AT1G32920, EMB2771, APK2A, AT5G14860, AT3G46570, AT3G28956, GLR1.4, NF-YC1, AT1G48870, AT1G27050, ACR11, XRN2, Y14, AT5G49110,
ABCB9, AT2G16340, RALFL33, ERG28, AT4G13720, TMN1, AT1G08800, UGT78D3, PSAH-1, AT5G25754, TBL32, AT1G48980, AT5G19930, AT5G06220, IQD24, AT1G32570, VPS41, AT3G52730, AT4G32250, FLA17, AT3G19310, AT5G65560, AT3G03370, AT3G48800, AT4G31830,
AT2G20930, LUL4, ZCF125, AT1G73940, AVA-P2, RPN8A, IPK2a, AT3G13224, KOB1, AT3G15780, AT1G33840, AT2G44930, KDTA, AGL43, AT5G66860, AT5G14970, NTM1, AT1G64120, GGPS4, JMJ14, AT1G25375, AT4G17540, AT5G56670, AT2G19630, SCI1,
ASHH3, AT4G10030, AT4G33370, AT2G40660, AT4G14120, GSTF10, AT1G67785, AT4G14240, AGD6, AT1G56180, AT4G01995, AT2G44255, AT3G13225, AUG7, AT2G03130, AT5G45210, AT3G03610, PEX19-2, CAT5, AT1G42480, AT4G09160, AT1G75360, AT5G06010, AT1G60320, ENO1,
AT1G13390, AT1G14686, BBX21, AT1G16290, ENODL18, FZL, AT2G33550, AT3G60897, AT5G45630, AUG4, NBP35, SARA1A, AT3G24690, AT3G19400, AT5G47229, AT3G19300, CLC-F, AT1G22890, AT4G38670, ARP6, AT1G08900, AT4G30100, AT1G47380, AT4G38932, AT2G34530,
AT1G54050, NMD3, TIC55-II, AT2G03822, AT3G11591, NUDX25, AT1G14450, AT1G08390, AT2G21690, ARR6, AT4G38825, AT1G50510, AT3G32905, GEK1, ATMDAR2, AT5G60460, WOX1, AT5G53750, AT5G02060, PMSR2, PKS2, ATSTE24, AT2G15610, AT3G01740, AT5G65400,
DIN4, AT3G55780, AT4G12710, AT3G52765, AT1G58060, AT3G13500, APC3, FADA, AT1G27990, ENODL16, AT5G19370, ABF3, PRMT1A, SSP4, AT5G47920, PDC3, HA5, SPPL5, MEF8, AT2G35540, AT1G27880, AT4G36680, AT1G52320, AT5G38212, AT3G21215,
AT1G80140, FEY, AT4G28020, AT3G15920, SOUL-1, AT2G21190, LCR50, AT3G21755, AMP1, NIA1, MAC5A, ATMIN7, AT2G20784, AT4G03620, AT3G10130, AT1G78995, AT5G01712, FSD3, BRCC36A, AT1G08270

Family: AP2EREBP
Product: Integrase-type DNA-binding superfamily protein
GEO sample: GSM1925091
